Organism: Homo sapiens
Source: Harmonizome dataset WikiPathways Pathways 2014
Set type: pathway

Genes (100):
APC, AXIN1, AXIN2, CCND1, CCND2, CCND3, CD44, CREBBP, CSNK1E, CTBP1, CTBP2, CTNNB1, CTNND1, DVL1, DVL2, DVL3, EP300, ESRRB, FBXW2, FOSL1, FOXD3, FRAT1, FZD1, FZD10, FZD2,
FZD3, FZD4, FZD5, FZD6, FZD7, FZD8, FZD9, GSK3B, JUN, LDLR, LEF1, LRP5, LRP6, LRRK2, MAP2K4, MAP3K7, MAPK10, MAPK9, MMP7, MYC, NANOG, NFYA, NKD1, NKD2, NLK,
PAFAH1B1, PLAU, POU5F1, PPARD, PPM1J, PPP2CA, PPP2CB, PPP2R1A, PPP2R1B, PPP2R2A, PPP2R2B, PPP2R2C, PPP2R3A, PPP2R3B, PPP2R5C, PPP2R5E, PRKCA, PRKCB, PRKCD, PRKCE, PRKCH, PRKCI, PRKCQ, PRKCZ, PRKD1,
PTPA, RACGAP1, RHOA, SOX2, TCF7, TCF7L1, TCF7L2, TP53, WNT1, WNT10A, WNT10B, WNT11, WNT16, WNT2, WNT2B, WNT3, WNT3A, WNT4, WNT5A, WNT5B, WNT6, WNT7A, WNT7B, WNT9B, ZBTB33

Set: Wnt Signaling Pathway and Pluripotency(Homo sapiens)
Link: http://www.wikipathways.org/instance/WP399_r79474
